Gene set: M14
Species: Homo sapiens
Database: Harmonizome dataset BioGPS Cell Line Gene Expression Profiles
Description: The human melanoma cell line M14 has been established from surgically removed melanoma metastases. (BRENDA Tissue and Enzyme Source Ontology, BTO_0002805)
Set type: cell line
Association: gene-cell line associations by differential expression of gene across cell lines
Measurement: gene expression by microarray

High expression (560):
IDI2-AS1, LRP2, TNFSF12, DAAM2, SLC67A1-AS, WNT1, PLPPR4, DSTYK, IL16, BCHE, IL12RB2, MCOLN3, CST7, ENTREP1, TMEM204, GMPR, B4GALT6, PAX3, TRPM1, ST6GALNAC2, CHN2, RUNX3, CASP1, ARHGEF9, ADGRG2,
SMG9, SYNE3, CDH3, DPP6, PTPN9, FXYD3, ABCA5, CELF2, TBC1D2B, ABHD2, RERE, SLC25A4, G3BP1, ZC3H4, PITPNA, KCNS3, RAB5C, EXTL1, GRAMD4, DDB1, C1orf216, TBC1D4, ATP6V0E2, YWHAE, PHTF1,
PARVB, SNX1, SRR, SYNM, KCTD15, PFN1, ACSL1, YWHAH, SNX10, TEX264, CBR3, GSTM4, PRR5, ANKFY1, GPNMB, BCL2A1, PRRX1, DACT1, MAP3K1, ITGA9, SYTL2, PLXNB3, ETNK2, FAM86C1P, KIAA1549L,
SMG6, RPP25, ABCB4, ASB7, RENBP, TYR, CPN1, KCNC4, MNS1, STK32B, ABCC5, NEBL, PTCH1, PSEN2, ACOT7, MSRB2, MED31, ST3GAL5, HPS1, METTL9, PRPF8, TXLNA, PRC1, CIT, IDH3A,
PLA2G6, ABR, PAFAH1B1, TSPAN14, MFGE8, UBA3, NUDT4, ATOX1, TTLL1, IFT81, MC1R, MAP3K11, UBE4B, MFSD12, LRP8, STXBP1, MAFF, RPA1, B3GNT2, PKM, ETV5, ZZEF1, NSG1, TFAP2B, ALX1,
SORBS1, TEX41, CARD8, NTM, AP3B2, CHL1, ITIH5, FLT1, LINC00312, VAMP5, ZIC1, RNF144A, ART3, MYO5A, SASH1, SKIC8, ATN1, TULP3, SERGEF, SREBF2, RTF2, DHRS3, SFXN3, UQCRC1, ST8SIA1,
TRRAP, TDRD7, COMMD4, QDPR, RANBP10, GLI3, SLC35A5, ALDH1A3, CALR, GOLGA6A, PIMREG, TRIB2, NNT, ATXN7, PPM1F, POLR3G, GORASP1, SRBD1, ZC3H13, SFMBT1, ATP7A, TSPO, WDR13, LPP, GOLGA3,
PIK3CB, STX3, INPP5F, CNP, PSMB7, RNF130, VAT1, CACNA1D, SDC3, CEP15, SUN2, RABEP2, PLOD3, ARNT2, DNAJC13, MPPED2, ACP5, GAB2, GPR143, HDAC4, PLXNC1, SLC45A2, EBLN2, FCMR, TRPV2,
NES, SPON2, SLC25A40, PTPN18, PTPN11, AP3S2, ROCK2, BCL9, TFAP2C, SNCA, STX7, CALU, TMCC2, USP48, CTDSPL, NAV2, FBXO7, KLHL21, KCNN4, CSPG4, RNF19B, SPSB1, WDR37, PEPD, WWC3,
NFYC, MAN2A2, CRTC3, LONP2, MPDU1, KAT2B, GJB1, NCK2, ATP13A2, MAD1L1, TTC23, VDAC1, RDX, BCL2L13, LMNA, RETSAT, GYPC, VPS13D, ZNF106, SMYD2, SLC4A2, RYK, FAM86B1, CENPF, RCN3,
DOCK4, ERI3, LYST, TF, SOX5, IL6R, GAGE3, COL9A3, IRF4, STXBP6, MMP17, ADCY2, DYNC1I1, FAP, FNTB, MAP3K6, RARB, RAB7A, CFAP410, MREG, KAZN, ADRM1, EXOSC10, TLE1, ANKRD26,
SLC23A2, PMP22, GPM6B, EPB41L3, CLASP1, TOR1AIP1, ABCD1, PSMD6, MITF, ARL2BP, CRYBG3, ICMT, ARPC1B, LPXN, MBP, SCARB1, TRPM2, CHD3, SLC67A1, FKBP1A, NLGN1, ZNF24, PDHA1, ETV4, ANKS1A,
STK10, RUFY2, SLC43A3, WASF2, ATP1A1, TCFL5, MARCKSL1, FAM111A, MLEC, SLC36A1, TBC1D16, GLE1, CDK5R1, BFAR, LZTS1, SEMA5A, PHACTR1, DCT, TNFRSF14, ABCC2, RAB38, SOX10, TCF7L1, HLA-DRA, SHISAL1,
MYLIP, GSTT2, RXRG, MMP8, EN2, SSX3, ATPAF2, GABPA, GLB1L, CD74, PRMT2, IQGAP1, RAB11B, BTN2A3P, SLC25A3, GAL3ST4, PRKD3, HACD1, SSH1, SLC1A4, PDLIM4, RBX1, PSMB4, HMG20B, MDFIC,
ADGRG1, MCCC1, CREBL2, LRRK1, ATP1B3, FUCA1, PLP1, MED15, KLF6, SMARCD1, GPD2, C1QTNF1, PIK3CA, MCM5, PLEKHO2, SNRPB2, PITPNC1, FRMD4B, SLC6A8, POLR2A, LDLRAP1, SNUPN, IMPDH1, OSBPL1A, SGCD,
PRKAR1A, SLC7A6, NAGPA, MX2, SVIL, JADE3, HERC1, CEP63, ZCCHC14, FAR2, CTSB, DET1, NPHP4, MEF2C, PTPRZ1, SLC16A6, TYRP1, TNFSF13, SNED1, ITPKB, SFRP1, ROPN1B, OAS2, NRCAM, CCN3,
MAP2, CTSK, PMEL, TLR4, CLMN, AK5, PLEKHF1, NIT2, TULP4, RNMT, ARPC1A, SYDE1, HEXA, DCPS, SEMA4C, SPTBN1, MECP2, HLA-DPB1, DIP2C, QPCT, RABEP1, TMED3, SAE1, EDNRB, SOX13,
FZD7, ANXA6, SCYL2, ST3GAL4, TMEM184B, MYEF2, EOGT, S100B, MAGEA3, ENTPD6, CUL1, MGRN1, CERT1, ACOT9, MAN2C1, SLCO4A1, TUBA1B, CSRP2, LYPD1, MAGEA6, CHST10, GPR137B, SLC25A17, VPS26C, DENND5A,
ZC3H7A, PPDPF, PLTP, IGSF3, SAMM50, MKKS, CLEC11A, BAHCC1, CYP27A1, MLANA, TESK2, AMACR, LEF1, PIGA, SNX4, ERBB3, RCAN3, KCTD7, UFD1, NBL1, ATP6V1F, CDC16, SH3TC2, ANKRD17, IPO13,
BLM, DNAJB6, AFG3L2, BACE2, MAP2K3, HSPA8, RPS6KA5, ETV1, NUBP1, SYNJ1, PNPLA6, HSPG2, KCTD5, FXYD5, TFPT, MPDZ, IVNS1ABP, RFC3, RNF14, ARHGEF11, RFX7, FHOD1, ST3GAL6, HPS4, NIPA2,
LMF2, PRKAG1, RAB6A, PARN, SORD, RPLP1, TBL1XR1, PACSIN2, PIGB, UBL3, MAGED2, FOXRED2, STOML1, BAMBI, DBI, TOPBP1, FEM1B, AGPAT1, MGST3, GNG12, FAH, TRIM2, LMCD1, FANCI, CD200,
STAT5A, IL1RAPL1, HOXD13, GYG2, CAPN3, MACIR, UAP1L1, CGGBP1, DGCR8, CDC45, CTDNEP1, PIP5K1C, LAMB2, SYNE2, PI4KA, CHAF1B, RAB27A, GNB1, GSTP1, DCTN4, ADAM19, RAP2B, EPM2A, KIF16B, FAM20B,
GALK2, PDXDC1, MYBBP1A, EFCAB14, PIR, CAVIN3, WDR91, CARMIL1, SLF2, GK3

Low expression (535):
CBX8 TOX4 TMEM223 ASGR2 CCDC25 MECOM BAD AARS1 HARS2 YY1AP1 TRBC1 ELOC PEAK1 EMX1 BARX2 DGCR5 EBAG9 OR1F1 BCKDK UQCRB ALKBH1 ARHGEF10L NUBPL NEDD8 SMPD2
NEK9 CCDC85B GRM4 MT3 PSENEN RBBP9 PFDN6 RPH3AL DNAJC12 DMBT1 SAMD4B CASP6 OSBP2 PDE11A MRNIP WRN ADAP1 ARNT ZNF576 BRF2 RFC1 ITCH AGPAT3 CDC40 PSMD13
ORC3 KCNJ14 GLTP ZNF189 ST6GALNAC4 SPAG4 PACS2 USP25 LMF1 FGFR4 TLE6 HBEGF ERO1A RPS21 ZNF226 KIAA0513 QRICH1 RPL30 YY1 BAG2 HRAS ATP10B ECE1 VEGFA ARHGEF15
S1PR4 PGGHG NDOR1 NUP54 COPS5 RANBP17 F11 CORO1A CNTFR ARL4D MRPS16 ZNF562 APLP1 SHB MED6 EEF1B2 CYP4F2 NT5C2 HDAC3 DUS2 E4F1 SF3B5 SPATA2L PALM RIC8A
MARK2 PDSS2 ABITRAM UBE2K FOLR1 METTL5 SIRT3 FAM131A LAMC3 UBE2V2 IRF5 CRMP1 UBXN2B FBXL12 CHIA ENY2 NUP42 DMTN PTCD2 QRSL1 STYXL1 ATG12 NT5C PDZD7 JMJD4
DEF6 PNO1 SNRNP27 ZNF281 ERN2 PRR4 CDIP1 FKBP3 TBPL1 EPHB3 TBL1X ZNF7 NDST2 KCNQ4 FANCG CAPN5 PSKH1 GPRC5C RAPGEF2 INTS8 IKBKE RWDD1 CCNC JUNB LIME1
SCARA3 GRB2 ZNF23 BCAT2 RTRAF CDC42EP4 CINP TCEA1 TOB1 DYNLT3 MPZL1 VPS52 GGT1 WWP1 BAZ2B MBD1 SLC26A1 SNAPC5 CRCP PER2 JAG2 CDK10 CAMK1 ACSL5 BCAS4
ERGIC2 FKBPL MRPL19 PSPH RPS19 MED23 P4HTM MTERF3 PI3 HPN SULT1A2 OVOL1 GAR1 GDF11 ZNF76 LAMA5 DENND1C SETD3 NOS1AP SHARPIN PXMP2 SLC22A14 GMPR2 MRPL24 GADD45B
IFIT2 H1-4 KLF3 NIT1 CLUHP3 MEGF6 MYO1F PIAS4 HEXIM1 CSTF3 RNF139 ANGEL1 MAP3K4 PDPK1 INO80B RDH14 PPIG SLPI EZR CYP2B7P SLC6A11 PALS2 ECI1 PODXL GJB3
ZNF79 TMEM134 NDUFA3 CNIH1 GJC2 TIMM9 MET DCLRE1A TMPRSS5 NHERF4 LSM6 TSPYL1 PEX13 SRP72 XYLT2 AKAP8L RUSC2 RPRD1A CASP9 QTMAN GRK2 TUSC2 TSKU FAM184A APC2
AGPAT5 HSPA13 BCORL1 SOD2 IL4R MRPL33 KRAS APBB2 TRIM25 ISCU SMU1 NPPB ZNF629 ZNF467 SENP6 PIGG SCFD1 MTMR3 TMA7 ODR4 RRS1 DUSP1 ING2 NBEAL2 POLR2K
UTP3 PPID PPP1R13B LMAN2L MED13L PDCD2 ODC1 KCMF1 RASSF2 ATP8B1 CEACAM3 FLNB CEP250 ADAMTS7 TOLLIP GOLGA8H SMOX H2AC13 EFCAB11 SLC35E1 FERMT1 TJAP1 EMC2 PNMA1 PNPO
POU2F2 EPAS1 APBA3 SH2B2 HOXD10 FSCN1 NOP14 CDK9 PHLDA3 TBCC MRFAP1L1 NFIX MAPK1IP1L KTN1 ZNF124 MUC3B P2RY4 CHMP6 CD2 RASSF7 IER2 TSLIG2 EIF3E THAP3 THBS4
BET1L TMEM259 ERCC8 ARHGEF17 SMAP1 CHMP1B GMPPB MYO9A VASP SLC35A3 TTI1 PRODH C1D ASMTL CD55 TASOR DNAJC3 BRAP TRIM16 WDR73 MRPL13 SEC61G RCOR1 UBA6 MAP4K5
STRN3 IER5 MRPL18 PRKCA RNF19A MTARC2 PPP2R5C NIP7 METAP1 CNOT7 EIF4E ASCC3 SYNJ2 EXOSC7 ISG15 ST3GAL1 EHMT1 PHOX2A FUT6 STXBP2 USP7 LSM1 ALDH2 HBE1 NELFE
DBT RPS27A DDAH1 PHACTR2 CHUK UBXN7 AK4 RPL8 SYNGR2 FUT4 CRYZL1 CELF1 MRC2 ARPC5L NSA2 USP15 CDC42EP1 DNAJB12 ASF1A SEC24B TADA2A TMEM70 NRG2 B4GALT7 EGLN1
CRIP1 PPP2CB RING1 COPS4 COA7 SKAP1 MYH11 GNG10 VARS1 RDH11 SLC25A10 HTR1A UPF1 SLC25A22 TNFRSF10B PABPC3 SCCPDH PRB1 MTMR1 ZMIZ2 RNH1 CXADR ALDH6A1 SUCO RANBP3
DERL1 LPO PCNX2 PLA2G12A RIDA KLHL2 OLFML2B FLNC PPAN RPUSD2 SEC31B PSME1 TUBB7P PEX14 WDR45B DDX47 PGRMC2 TRIO RRAS2 CCS DALRD3 POLR1E ALDH1L1 KCNQ3 PLK3
NAA15 CLBA1 FAM193B RMDN1 ZNF219 CLIP4 NFIC RXRB EIF3H FAM171A1 SCRIB CDC25C NDUFA7 METTL25B AOAH MRPS14 OGFRL1 ARL4A GLRB MSX1 BCAT1 ZNF410 EDF1 AIMP1 SYNPO
ABCC1 PFN2 DARS1 PRAMEF10 ZNF134 GADD45A GTPBP2 ERH PRPF40A ID1 ADD1 OSBPL10 SNRPE DNAJB14 PARD6A MID2 ALDH3B1 LGMN PCDHB13 MED20 GUCY1B1 SH3GLB2 EFNA1 AKIP1 ATF6
MATN1 SLC5A5 MPC2 CGRRF1 RPL7 SALL2 UBR5 NPTXR CEPT1 PTDSS2 PDE2A ARHGAP29 ASAP3 USP10 ENOPH1 EPHA2 MAEA FAS EXTL3 DDIT3 IBTK FADS3 TRIAP1 RPS20 NDUFB3
ART1 FGF6 DVL1 KIAA0232 TMEM106B MGLL METTL1 MARK3 MED22 IFT38
